Transcription factor: PHO2 (Pho2p)
Organism: Saccharomyces cerevisiae
Source: TFLink, small-scale evidence

Targets (53):
- ADE16 (bifunctional phosphoribosylaminoimidazolecarboxamide formyltransferase/IMP cyclohydrolase ADE16): northern blot [Yeastract]; PMID 24170807, 15948949
- HO (Hop): electrophoretic mobility shift assay [Yeastract]; PMID 24170807, 7902583
- PGK1 (phosphoglycerate kinase): experimental interaction detection [Yeastract]; PMID 21119627, 24170807
- OLI1 (F0 ATP synthase subunit c): northern blot [Yeastract]; PMID 2671650, 24170807
- KGD2 (dihydrolipoyl transsuccinylase): experimental interaction detection [Yeastract]; PMID 21119627, 24170807
- GDH3 (glutamate dehydrogenase (NADP(+)) GDH3): northern blot [Yeastract]; PMID 24170807, 15948949
- CIT1 (citrate (Si)-synthase CIT1): array technology/partial DNA sequence identification by hybridization,experimental interaction detection [Yeastract]; PMID 21119627, 20385592, 24170807
- ADE4 (amidophosphoribosyltransferase): array technology/partial DNA sequence identification by hybridization,chromatin immunoprecipitation assay,tag visualisation by enzyme assay [Yeastract]; PMID 21119627, 15948949, 17573544, 16215179, 20385592, 24170807 and 1 more
- TRP4 (anthranilate phosphoribosyltransferase): electrophoretic mobility shift assay [Yeastract]; PMID 2656261, 24170807
- GIT1 (Git1p): chromatin immunoprecipitation array,chromatin immunoprecipitation assay,tag visualisation by enzyme assay [GTRD,Yeastract]; PMID 15145930, 15343339, 27924024, 24170807
- MDH2 (malate dehydrogenase MDH2): array technology/partial DNA sequence identification by hybridization,northern blot [Yeastract]; PMID 20385592, 24170807, 15948949
- ADE12 (adenylosuccinate synthase): array technology/partial DNA sequence identification by hybridization,chromatin immunoprecipitation assay,northern blot,tag visualisation by enzyme assay [GTRD,Yeastract]; PMID 21119627, 15948949, 20385592, 27924024, 24170807, 9822821
- URA3 (orotidine-5'-phosphate decarboxylase): array technology/partial DNA sequence identification by hybridization,tag visualisation by enzyme assay [Yeastract]; PMID 21119627, 9822821, 24170807
- MDH1 (malate dehydrogenase MDH1): experimental interaction detection [Yeastract]; PMID 21119627, 24170807
- CYC1 (cytochrome c isoform 1): array technology/partial DNA sequence identification by hybridization,tag visualisation by enzyme assay [Yeastract]; PMID 3139496, 21119627, 24170807
- PHO8 (alkaline phosphatase PHO8): array technology/partial DNA sequence identification by hybridization,chromatin immunoprecipitation assay,quantitative reverse transcription pcr,tag visualisation by enzyme assay [GTRD,Yeastract]; PMID 20385592, 10801809, 27924024, 24170807, 25825491
- ADE2 (phosphoribosylaminoimidazole carboxylase ADE2): array technology/partial DNA sequence identification by hybridization,chromatin immunoprecipitation assay,electrophoretic mobility shift assay,northern blot [Yeastract]; PMID 21119627, 15948949, 16215179, 24170807, 1495962
- PHO12 (acid phosphatase PHO12): array technology/partial DNA sequence identification by hybridization,quantitative reverse transcription pcr,tag visualisation by enzyme assay [Yeastract]; PMID 24170807, 20385592, 12453218, 25825491
- ADE13 (adenylosuccinase ADE13): array technology/partial DNA sequence identification by hybridization,tag visualisation by enzyme assay [Yeastract]; PMID 24170807, 21119627, 9822821, 20385592
- PIS1 (CDP-diacylglycerol--inositol 3-phosphatidyltransferase): tag visualisation by enzyme assay [Yeastract]; PMID 15755922, 24170807
- ADE3 (trifunctional formate-tetrahydrofolate ligase/methenyltetrahydrofolate cyclohydrolase/methylenetetrahydrofolate dehydrogenase ADE3): array technology/partial DNA sequence identification by hybridization,chromatin immunoprecipitation array,northern blot [Yeastract]; PMID 12399584, 21119627, 15948949, 20385592, 24170807
- URA1 (dihydroorotate dehydrogenase): array technology/partial DNA sequence identification by hybridization,northern blot,tag visualisation by enzyme assay [Yeastract]; PMID 21119627, 15948949, 20385592, 24170807, 9822821
- SSU1 (Ssu1p): array technology/partial DNA sequence identification by hybridization,northern blot [Yeastract]; PMID 20385592, 24170807, 15948949
- PHO84 (phosphate transporter PHO84): array technology/partial DNA sequence identification by hybridization,chromatin immunoprecipitation assay,northern blot,tag visualisation by enzyme assay [GTRD,Yeastract]; PMID 14624238, 12453218, 19528318, 20385592, 27924024, 24170807
- PGI1 (glucose-6-phosphate isomerase): experimental interaction detection [Yeastract]; PMID 21119627, 24170807
- GPD1 (glycerol-3-phosphate dehydrogenase (NAD(+)) GPD1): experimental interaction detection [Yeastract]; PMID 21119627, 24170807
- SHM2 (glycine hydroxymethyltransferase SHM2): array technology/partial DNA sequence identification by hybridization,tag visualisation by enzyme assay [Yeastract]; PMID 21119627, 15948949, 20385592, 9749667, 24170807
- TDH1 (glyceraldehyde-3-phosphate dehydrogenase (phosphorylating) TDH1): array technology/partial DNA sequence identification by hybridization,experimental interaction detection [Yeastract]; PMID 21119627, 24170807
- GLK1 (glucokinase): experimental interaction detection [Yeastract]; PMID 21119627, 24170807
- HXK2 (hexokinase 2): experimental interaction detection [Yeastract]; PMID 21119627, 24170807
- PYC1 (pyruvate carboxylase 1): array technology/partial DNA sequence identification by hybridization,quantitative reverse transcription pcr [Yeastract]; PMID 24170807, 21119627, 25825491
- ADE17 (bifunctional phosphoribosylaminoimidazolecarboxamide formyltransferase/IMP cyclohydrolase ADE17): array technology/partial DNA sequence identification by hybridization,northern blot,tag visualisation by enzyme assay [Yeastract]; PMID 21119627, 15948949, 20385592, 24170807, 9822821
- ADE6 (phosphoribosylformylglycinamidine synthase): array technology/partial DNA sequence identification by hybridization,chromatin immunoprecipitation assay,tag visualisation by enzyme assay [Yeastract]; PMID 21119627, 19528318, 20385592, 24170807, 9822821
- MET6 (5-methyltetrahydropteroyltriglutamate-homocysteine S-methyltransferase): northern blot [Yeastract]; PMID 24170807, 15948949
- ADE57 (bifunctional aminoimidazole ribotide synthase/glycinamide ribotide synthase): array technology/partial DNA sequence identification by hybridization,chromatin immunoprecipitation assay,electrophoretic mobility shift assay,northern blot,tag visualisation by enzyme assay [Yeastract]; PMID 21119627, 15948949, 17573544, 16215179, 20385592, 24170807 and 2 more
- SAM1 (methionine adenosyltransferase SAM1): northern blot [Yeastract]; PMID 24170807, 15948949
- ALD6 (aldehyde dehydrogenase (NADP(+)) ALD6): experimental interaction detection [Yeastract]; PMID 21119627, 24170807
- ADE1 (phosphoribosylaminoimidazolesuccinocarboxamide synthase): array technology/partial DNA sequence identification by hybridization,chromatin immunoprecipitation assay,tag visualisation by enzyme assay [Yeastract]; PMID 21119627, 15948949, 16215179, 20385592, 24170807, 1495962
- SNO1 (putative pyridoxal 5'-phosphate synthase): northern blot [Yeastract]; PMID 18408055, 24170807
- PHO81 (Pho81p): chromatin immunoprecipitation assay,electrophoretic mobility shift assay [GTRD,Yeastract]; PMID 12136214, 27924024, 24170807
- ENO1 (phosphopyruvate hydratase ENO1): experimental interaction detection [Yeastract]; PMID 21119627, 24170807
- HIS7 (imidazoleglycerol-phosphate synthase): northern blot [Yeastract]; PMID 8939895, 24170807
- PHO89 (Pho89p): array technology/partial DNA sequence identification by hybridization,chromatin immunoprecipitation assay,tag visualisation by enzyme assay [GTRD,Yeastract]; PMID 21960436, 12453218, 20385592, 27924024, 24170807
- HIS1 (ATP phosphoribosyltransferase): array technology/partial DNA sequence identification by hybridization,northern blot [Yeastract]; PMID 9822821, 20385592, 24170807
- PHO5 (acid phosphatase PHO5): array technology/partial DNA sequence identification by hybridization,chromatin immunoprecipitation assay,electrophoretic mobility shift assay,northern blot,tag visualisation by enzyme assay [Yeastract]; PMID 14624238, 2664469, 19528318, 9566882, 20385592, 12748282 and 3 more
- MTD1 (methylenetetrahydrofolate dehydrogenase (NAD(+))): array technology/partial DNA sequence identification by hybridization,northern blot,tag visualisation by enzyme assay [Yeastract]; PMID 21119627, 15948949, 20385592, 9749667, 24170807
- MET3 (sulfate adenylyltransferase): northern blot [Yeastract]; PMID 24170807, 15948949
- QDR2 (cation transporter): array technology/partial DNA sequence identification by hybridization,northern blot [Yeastract]; PMID 20385592, 24170807, 15948949
- ADE8 (phosphoribosylglycinamide formyltransferase): array technology/partial DNA sequence identification by hybridization,tag visualisation by enzyme assay [Yeastract]; PMID 1495962, 21119627, 24170807, 15948949
- GLN1 (glutamate--ammonia ligase): chromatin immunoprecipitation assay,tag visualisation by enzyme assay [GTRD,Yeastract]; PMID 9749667, 27924024, 24170807
- MUP1 (Mup1p): northern blot [Yeastract]; PMID 24170807, 15948949
- MAE1 (malate dehydrogenase (oxaloacetate-decarboxylating)): array technology/partial DNA sequence identification by hybridization,quantitative reverse transcription pcr [Yeastract]; PMID 24170807, 21119627, 20385592, 25825491
- PHO2 (Pho2p): northern blot [Yeastract]; PMID 2671650, 24170807
